Organism: Homo sapiens
Source: Orphanet rare diseases and associated genes

Associated genes (2):
- PTF1A (pancreas associated transcription factor 1a): disease-causing germline mutation(s), PMID:24212882
- PDX1 (pancreatic and duodenal homeobox 1): disease-causing germline mutation(s), PMID:8988180

Disease: Partial pancreatic agenesis
Partial agenesis of the pancreas is characterized by the congenital absence of a critical mass of pancreatic tissue.
Identifier: ORPHA:2805
Parent terms: is a Non-syndromic visceral malformation of the liver, biliary tract, pancreas or spleen
